Condensation Of Prometaphase Chromosomes R-HSA-2514853
Homo sapiens, Enrichr library Reactome 2022

Set type: genes taking part in a curated pathway
Resource: https://reactome.org/download-data

Genes (10):
NCAPG, CSNK2B, CCNB1, NCAPD2, CCNB2, CDK1, NCAPH, CSNK2A2, RAB33B, SMC4
